Organism: Homo sapiens
Source: Harmonizome dataset TISSUES Text-mining Tissue Protein Expression Evidence Scores
Set type: tissue
Association: protein-tissue associations from automated text-mining of biomedical literature
Measurement: association by text-mining

Genes (468):
REN NPY TH DBH NGF LEP ACE INS MYCN TAC1 NPS NPPA CALCA AMY1C AMY1B AMY1A VIP AVP ADRB2 SLC6A2 POMC GAL UCP1 ACHE PNMT
CHAT KNG1 CRH GPC3 ADRB1 CHRNA4 ADRB3 SST GCG SLC18A3 ASCL1 BCHE MC4R KCNQ2 AKAP9 SLC10A2 ADCY2 PIH1D2 NKAPD1 STMN2 ADRA1B PHOX2A HAND2 ADM PDYN
IL6 AANAT NTS AKAP7 NTF3 CHGA FOS AGT DDC NR3C2 ADRA2A GNAS IL1B ARTN SAA1 CNTF ADCYAP1 PLPP6 SLC18A2 AGTR1 SYP ADRA1A TRH SCN9A ALK
GHRL PPY EDN1 UCN HTN3 LIPE ADRA2C CA5B GDNF ADRA1D SDHB HTR3A CARTPT NGFR GAP43 SDHD LEPR KCNQ3 COMT GLTP GRK2 BDNF TRAPPC9 PCDHA7 GNB3
P2RX3 CACNA1B GRP TACR1 PEG10 UCP3 SCG2 TEF RET MARCHF7 MLX TNF PNOC CCK ALB CCNA2 KCNE1 CALM3 HTN1 CALM2 CALM1 NOS3 DECR1 ALG13 RYR2
PHOX2B CNR1 DNAH8 NRTN HCRT ENO2 UCN2 P2RX2 REEP2 MME SCGN TTLL7 EDNRA AGRP ADM2 NUMBL UCP2 DIO2 SEMA3A ATP6V1F VAPA RPS19 KCNQ1 TRPV1 GRM2
SOX10 SOD2 ODC1 SUCLG2 NMU BGLAP CREB1 MIR184 NR3C1 UNC13A PYY KCNK4 UCN3 NOL3 MAP1S DRGX AKT1 UBQLN1 ATF3 NTF4 PENK PRSS21 MAOB CBS RBMS3
SSR3 IRX2-DT VAV3 NPPB GAPVD1 CALB1 FASN AVPR2 CRP NRP1 ZDHHC23 CAVIN4 GCSAM IGLV1-36 CNRIP1 JUN TIMM8B PLAT PRAF2 ZFR MAN2C1 GNS AKAP1 BARD1 HTR1A
EPAS1 SDHC HTR5A IGLV1-47 TRPC7 ASMT MOB4 CORT STRN4 IGF1 GAST PLXNA4 GNRH1 TXNL4B GRM4 GNB5 OPRL1 B3GAT1 BCO1 SPATS2L CXCL12 ATRX MAOA HOMER2 TUBA1A
PRDM16 MYLK HTRA1 GGN TYRO3 MYO5A EHMT1 IFT122 ID2 ANXA7 GNA15 RIMS1 KCNB2 MRGPRX1 SYT1 GNA11 GNAQ PSD SEMA6A SLC30A3 CRTC3 SMUG1 RCHY1 SLC18A1 ELP1
PCGF1 SYN1 HLA-DOB HACE1 SEMA3F ACY3 NAALADL1 SLC6A9 ADRA2B NTSR1 SCAMP2 GABBR1 GRM1 SCN8A HSD17B12 LMO1 VWF BNIP1 SYBU LIN28B EBF3 NAPA SSR1 MBOAT7 RETN
ARMC10 TGFB1 CAMK2N2 DPP4 MGAM PRIMA1 CALB2 RAMP1 GALP MTX3 DRG2 GATA2 CD4 EVC2 SLC30A7 MGP AQP2 VGF DAG1 KCNK10 MC3R RIPK4 INSR GHSR CASZ1
CBLN3 EDN3 PGLS OPRM1 SULT2A1 LYAR SV2A C1D HOMER1 IRS1 HK3 HSPA4 THY1 SERPINE1 SLC17A5 REEP1 SCN10A HAND1 DOCK7 TLX3 IL10 ABCF2 FFAR3 PLIN1 NOTCH1
RNASEH2A SNPH DLGAP1 GNAT1 RESP18 KIFAP3 GDF5 SV2C MTX2 GNAT2 KCNK2 RPIA MYO1B KIF5B KCNJ5 MTX1 TEN1 MAP2 SATB2 TRIM15 TRIM10 RACGAP1 HBG2 GNAZ INSRR
GRM7 IL1RAP TRIM26 STRN GRM5 PTGDS PAM TTL BNIP2 BSN DMD SNAPIN SV2B GRM6 AGPS KCNK18 KIF1A SLC4A8 NCK1 SRGN SERPINA4 INTU TPTE YJU2B PAM16
DNM2 SLC7A4 SHANK2 SYT7 VIPR2 PGRMC2 BANF1 PLXNA1 SEMA6B REXO2 TMEM132D LSS ODF2 RGMB SCN3A NOTUM ELAVL3 STX8 SERPINB8 SRRM1 GRIA4 HTR3B TIPARP CADM1 TRIM47
SPON1 NT5E CAV2 MN1 MAPK8 ART3 TRPM8 PTPRG ANKRD1 ITCH CD6 ITPR3 PSMA2 PLCB4 BORA SHANK3 NCBP1 EDA GPR148 SYT2 PDE9A BIRC2 PZP PPT1 NSF
DNMT3L EEF2 TNS1 TNXA TNXB ACE2 KRT86 DCPS CAMK2G WRN RIC8A LTK KCNK9 CBLN2 BTNL2 TSPO LAD1 LGALS4 LHX3 NELFCD GSTA2 GSTA1 XIAP UBA52 ADORA1
WDFY2 MARS1 DLAT FKBP4 GRIA1 ISL1 EIF4G2 HNRNPDL COLQ NRG1 COLEC12 TMEM245 CHGB ADA NDUFB11 KCNQ5 HRH1 VEZF1

Gene set: sympathetic nervous system
One of the two divisions of the vertebrate autonomic nervous system (the other being the parasympathetic nervous system). The sympathetic preganglionic neurons have their cell bodies in the thoracic and lumbar regions of the spinal cord, and connect to the paravertebral chain of sympathetic ganglia. Innervate heart and blood vessels, sweat glands, viscera, and the adrenal medulla. Most sympathetic neurons, but not all, use noradrenaline as a post-ganglionic neurotransmitter. (BRENDA Tissue and Enzyme Source Ontology, BTO_0001832)
